# GOBP_FERMENTATION

Organism: Homo sapiens
Source: MSigDB 2026.2.Hs, GO biological process

fermentation

Members (7):
- ACTN3 (actinin alpha 3)
- LDHA (lactate dehydrogenase A)
- LDHAL6A (lactate dehydrogenase A like 6A)
- LDHAL6B (lactate dehydrogenase A like 6B)
- LDHB (lactate dehydrogenase B)
- LDHC (lactate dehydrogenase C)
- MIR210 (microRNA 210)

Exact source: GO:0006113
